# Basal cells, Liver

Organism: Mus musculus
Source: singleCellBase
Tissue: Liver

Markers, PMID 32075962 (1):
Krt1

Markers, PMID 32075962 (1):
- Krt1 (keratin 1)

Papers: Cellular deconvolution of GTEx tissues powers discovery of disease and cell-type associated regulatory variants
